Melanotransferrin (MELTF)
Therapeutic Target Database, clinical trial target

Gene: MELTF
Synonyms: Melanoma-associated antigen p97; DE   AltName: CD_antigen=CD228
Class: Transferrin
Function: Involved in iron cellular uptake. Seems to be internalized and then recycled back to the cell membrane. Binds a single atom of iron per subunit. Could also bind zinc.

Drugs by highest clinical status
Phase 1: SGN-CD228A
